# regulation of nuclear-transcribed mRNA catabolic process, deadenylation-dependent decay

Organism: Rattus norvegicus
Source: Gene Ontology annotations
Aspect: biological process
Evidence codes: IEA electronic annotation; ISO sequence orthology

Any process that modulates the frequency, rate or extent of nuclear-transcribed mRNA catabolic process, deadenylation-dependent decay.

Genes annotated directly (1):
- Rc3h1 (ring finger and CCCH-type domains 1): involved in, IEA; ISO

Further genes annotated to more specific terms (23):
- Ago2 (argonaute RISC catalytic component 2)
- Cnot1 (CCR4-NOT transcription complex, subunit 1)
- Cnot7 (CCR4-NOT transcription complex, subunit 7)
- Cpeb3 (cytoplasmic polyadenylation element binding protein 3)
- Csde1 (cold shock domain containing E1)
- Dhx36 (DEAH-box helicase 36)
- Dhx9 (DExH-box helicase 9)
- Helz (helicase with zinc finger)
- Hnrnpd (heterogeneous nuclear ribonucleoprotein D)
- Hnrnpu (heterogeneous nuclear ribonucleoprotein U)
- Igf2bp1 (insulin-like growth factor 2 mRNA binding protein 1)
- Pabpc1 (poly(A) binding protein, cytoplasmic 1)
- Paip1 (poly(A) binding protein interacting protein 1)
- Syncrip (synaptotagmin binding, cytoplasmic RNA interacting protein)
- Tent4a (terminal nucleotidyltransferase 4A)
- Tent4b (terminal nucleotidyltransferase 4B)
- Tnrc6b (trinucleotide repeat containing adaptor 6B)
- Tnrc6c (trinucleotide repeat containing adaptor 6C)
- Tob1 (transducer of ErbB-2.1)
- Ybx1 (Y box binding protein 1)
- Zfp36 (zinc finger protein 36)
- Zfp36l1 (zinc finger protein 36, C3H type-like 1)
- Zfp36l2 (zinc finger protein 36, C3H type-like 2)

Identifier: GO:1900151
Synonyms: regulation of deadenylation-dependent mRNA decay; regulation of mRNA breakdown, deadenylation-dependent decay; regulation of mRNA catabolic process, deadenylation-dependent; regulation of mRNA catabolic process, deadenylylation-dependent; regulation of mRNA catabolism, deadenylation-dependent; regulation of mRNA catabolism, deadenylylation-dependent
Parent terms: is a regulation of mRNA stability
Regulates: regulates nuclear-transcribed mRNA catabolic process, deadenylation-dependent decay
Child terms with annotated genes: negative regulation of nuclear-transcribed mRNA catabolic process, deadenylation-dependent decay (12); positive regulation of nuclear-transcribed mRNA catabolic process, deadenylation-dependent decay (13)
